positive regulation of neural retina development (GO:0061075)
Danio rerio, FishEnrichr library GO Biological Process GeneRIF

Set type: genes linked to the term through PubMed papers that mention both

Genes (9):
- raf1a (Raf-1 proto-oncogene, serine/threonine kinase a)
- gli1 (GLI family zinc finger 1)
- cdk10 (cyclin dependent kinase 10)
- gli2a (GLI family zinc finger 2a)
- smad3b (SMAD family member 3b)
- cdh4 (cadherin 4, type 1, R-cadherin (retinal))
- kif7 (kinesin family member 7)
- vsx2 (visual system homeobox 2)
- smad3a (SMAD family member 3a)
